microRNA set: Middle cerebral artery infarction
Species: Rattus norvegicus
Database: miEAA, MNDR precursor

microRNAs (4):
rno-let-7d, rno-let-7e, rno-let-7g, rno-let-7i
